Disease: intellectual developmental disorder with seizures and dysmorphic facies
Species: Homo sapiens
Database: Rat Genome Database disease ontology annotations
Description: An autosomal dominant intellectual developmental disorder characterized by mildly impaired intellectual development, learning difficulties, and early-onset seizures that are well controlled by medication that has material basis in heterozygous mutation in the UNC13A gene on chromosome 19p13.
Identifier: DOID:0061254
Parent terms: is a autosomal dominant intellectual developmental disorder
Evidence codes: IAGP association of genotype and phenotype

Genes annotated directly (1):
- UNC13A (unc-13 homolog A): IAGP from OMIM
